Organism: Mus musculus
Source: MSigDB 2026.2.Mm, tumour phenotype ontology

Members (61):
Pms2, Kmt2a, Ncoa3, Mir146, Inpp5d, Tnk1, Ung, Myc, Suv39h2, Pml, Prf1, Ing1, Eaf2, S1pr2, Cdkn2c, Hmga1, Rassf5, Zfp871, Zfp14, Nbn, Pdcd4, Prdx1, Mus81, Bccip, Tbrg1,
Bub1b, Ikzf3, Igha, Bad, Sirt2, Cdkn1a, Polg, Rarres1, Mdm2, Aire, Smurf2, Fdxr, Mtss1, Ssbp2, Fhit, Mlh1, Ighm, Bcl2, Hephl1, Pcbp4, Cop1, Rassf1, Trp53, Uimc1, Suv39h1,
Dkc1, Fen1, Cdkn2a, Mtus1, Becn1, Flt3, Smg1, Wwox, Tlr7, Prdm2, Skil

Gene set: MPT_INCREASED_B_CELL_DERIVED_LYMPHOMA_INCIDENCE
higher than normal incidence of heterogeneous lymphoid tumors generally expressing one or more B-cell antigens or representing malignant transformations of B-lymphocytes
Exact source: MP:0002023
